Organism: Homo sapiens
Source: ChEA3 tissue library, liver
Content: genes co-expressed with the factor in samples of this tissue

Co-expressed genes (300):
ZBTB45P2, RECQL4, ZFP41, BEND3P1, CSPG4P10, RBM19, ZFAT, TONSL, GAPDHS, TAF1, RPTOR, TRMT44, FKBP4, NEURL4, RP11-250H24.2, PAX9, ZSWIM9, MDC1, CROCCP3, EEF1D, PDPK2P, AGO2, SUV39H1, MCM3AP, BAHD1,
FBXL19, CICP16, BEND3P3, ZBTB45P1, CSPG4P11, FBXW10B, CSNK1G1, CSPG4P13, SDHAP1, BRI3BP, CHFR, NOL12, E2F4, RP11-55J15.2, L3MBTL2, ZNF785, KATNIP, BMS1, ZNRF2P2, ARIH2, AMZ1, CAD, CENPN, EHMT2, KIAA1614,
RP11-551L14.8, PRPF31, CTD-2116N17.1, ZBTB45, HCG9P5, IK, ZNF512, FOXD3, PPP1R9B, SYNM, CARD14, CHRNB2, ALX3, UNC119B, SPNS1, POLR1HASP, PRIM2, AC093724.2, FLRT1, HNRNPU, EIF4ENIF1, TRIOBP, DDN, USP49, PARG,
TMEM231, GOLGA2P10, RP1-283E3.4, NUTM2D, RP11-141C7.5, MATN1, CHRNA5, LINC03124, DIS3L2, SLC6A17, ZNF839, ZNF629, CPSF1P1, DHX57, MANEAL, PRRT3, RPL13AP25, RP11-145E5.5, RAB40A, DNAJB13, ANKRD20A5P, CCNF, IQCC, DFFBP1, FBXW8,
PDPR, CTC-281F24.5, RP11-496H1.1, TBC1D14, RP11-252A24.2, MAZ, RP11-106M3.2, ODF2, PCBP1, PFAS, EP400, DNM1P51, CASP8AP2, TCTN2, WDR81, RP11-330M2.4, CTC-250P20.2, STRIP1, RP3-449O17.1, LHX4, AC005154.7, RP11-27I1.4, RP11-723O4.3, MYH2, BMS1P22,
PARGP1, RP11-576N17.3, SMG1P6, RP11-458D21.5, TINCR, PCBP2, BRD3OS, CHTOP, BX004987.1, KCNK15, RP11-435F17.3, WASHC2EP, GUSBP9, SGO1, RBBP4P2, ZNF142, RP11-392E22.5, NVL, ABCB9, AF011889.5, RBM12B, RP11-23J9.7, AC025335.1, ZBTB32, CCDC180,
RP3-465N24.5, VPS11, KNOP1, MBLAC1, MYG1, DUXAP8, GALNT2, SLC4A2, C14orf93, RP11-1281K21.2, DNAJC9, SLC13A4, HCFC1, PDZK1P1, CEP131, RIOX1, TOMM40, PTCHD3P1, ARHGAP11B, ANKFY1, SKOR1, WASHC2FP, RP3-461F17.3, IQANK1, FBXL22,
SLC12A5, ZNF174, AC010642.2, BMS1P4, AC004840.8, MICE, PKD1P6, ARHGAP39, MTMR3, BEND3, GLUD1P3, CICP14, DNAAF4, ULK4P2, MYADML2, CDRT15P1, MED12, RP11-100G15.12, GFOD3P, RAET1G, HMGB1P35, TCL1B, RPSAP41, LRRC74BNL, AC009120.3,
AC027682.1, NME2, NBPF5P, SPDYE6, TROAP, MYO19, ZNF605, CLSPN, IDI2, RP11-551L14.4, RP11-894J14.5, CC2D2B, POLD1, RPL23AP34, CCDC150P1, AC092835.2, GINS4, SVIL2P, RP11-123K3.4, RP11-23J9.6, OR7E126P, PFN1P6, SPDYE12, PCBP2P1, IQCH,
OAZ3, C6orf47, WDR24, AC156455.2, HMGB3P20, PFN1P4, HMGN2P35, HMGN2P28, C5orf34, AC004381.8, CTD-2666L21.1, KDM4A, RP11-407P15.1, AC018804.6, RP11-508N22.9, RP11-274B21.13, RP11-119J18.1, RP11-763B22.7, RPS21P4, SMURF2P1, RP11-495P10.10, RP11-690I21.3, PFN1P3, NAA60, SLC71A3P,
RPL13AP7, GPN1, RP5-1065J22.4, ACBD6, LINC01347, MKRN3, MCM5, FBP2, RP11-212P7.1, ST3GAL1P1, CATSPERZ, ZFP92, RP4-614O4.11, RP11-274B21.12, RP11-574E24.3, ENPP7P1, COG7, FDPSP7, AC130709.1, KIF18B, RPL13AP6, RP11-795F19.5, RP11-574K11.31, CHAF1A, AC138035.3,
SLC25A24P1, RPL8, TMEM120B, NKAPP1, CTD-2313N18.7, FAM86B3P, FAM91A3P, SUGT1P1, HCG27, AC213203.1, RPL13P6, OR2A1, GNRHR, AC007389.1, INCENP, ALG10, HMGN2P27, RP11-402G3.3, AC243587.1, HMGN2P5, ATG101, RP11-686G8.1, NUP214, MIPEPP3, H3P4

Transcription factor: JRK (Jrk helix-turn-helix protein)
